SLC39A9
Homo sapiens, Enrichr library BioPlex 2017

Set type: proteins that physically interact with the named protein or belong to its complex
Resource: http://bioplex.hms.harvard.edu/

Genes (42):
ABCB8, APOOL, B4GALT5, BDH1, CANT1, CD44, CDC23, DNAJC13, DNM1, ECPAS, FASTKD4, FKRP, GOLM1, HELLS, HIP1R, HPCAL1, IDH2, METTL16, MPC2, MSH3, MTFP1, MTX1, MTX3, NEK7, NR2F2,
OSTC, PDXDC1, PXMP2, RIF1, RMND1, SFXN5, SLC25A17, SLC25A24, SRPRA, STIM1, SYNGR3, TPST2, TTI2, TTK, VAPB, VPS50, XPO7
